Drug targets in DrugBank (Homo sapiens), drug, status and target genes

Milademetan (status not stated): F8
Nonacog beta pegol (approved): F8, F7, F10
Protein C (approved): F8, F5
TB-402 (status not stated): F8
Thrombin (approved): F8, F2RL3, FGG, FGB, F11, FGA, F13A1, F13B, F5, F2R
Thrombin alfa (approved): F8, FGG, FGB, FGA, F5
Von Willebrand factor human (approved): F8, COL1A1, LRP1, ASGR1
Vonicog alfa (approved): F8, COL1A1
Antihemophilic factor human (approved): F9, F10
Efanesoctocog alfa (approved): F9, LRP2, HSPG2, F10
Emicizumab (approved): F9, F10
Etranacogene dezaparvovec (approved): F9
TTP889 (status not stated): F9
1-Dodecanol (experimental): FAAH
4-(3-{[5-(trifluoromethyl)pyridin-2-yl]oxy}benzyl)piperidine-1-carboxylic acid (experimental): FAAH
4-(quinolin-3-ylmethyl)piperidine-1-carboxylic acid (experimental): FAAH
JNJ-42165279 (status not stated): FAAH
Methoxy arachidonyl fluorophosphonate (experimental): FAAH
8-anilinonaphthalene-1-sulfonic acid (experimental): FABP1, S100A7
Carbazole Butanoic Acid (experimental): FABP4, FABP5
Linoleic acid (approved, experimental): FABP4
Oleic Acid (approved): FABP4, PMP2, RXRA, PPARG, PPARA, PPARD, FABP1
Palmitic Acid (approved): FABP4, LALBA, FABP5, PMP2, TRAPPC3, RHO, PAEP, PPARA, PPT1, CYP2C8, HNF4G
Glycocholic acid (experimental): FABP6
4-[Hydroxy-[Methyl-Phosphinoyl]]-3-Oxo-Butanoic Acid (experimental): FAH
Acetoacetic acid (experimental): FAH
Sibrotuzumab (status not stated): FAP
Talabostat (status not stated): FAP, DPP8, DPP9
Phenylalanine (approved, nutraceutical): FARSB, FARS2, TH, PAH, TAT, SLC7A8, FARSA
Cerulenin (experimental): FASN
Epigallocatechin gallate (status not stated): FASN, DNMT1, MMP14, MMP2, AHR, ELANE, SQLE, STAT3, DHFR2, TGM2
Fisetin (experimental): FASN, CDK6
2,5-DICHLORO-N-(5-CHLORO-1,3-BENZOXAZOL-2-YL)BENZENESULFONAMIDE (experimental): FBP1
2,5-DICHLORO-N-[5-METHOXY-7-(6-METHOXYPYRIDIN-3-YL)-1,3-BENZOXAZOL-2-YL]BENZENESULFONAMIDE (experimental): FBP1
Managlinat dialanetil (status not stated): FBP1
Mdl-29951 (experimental): FBP1
N-[7-(3-AMINOPHENYL)-5-METHOXY-1,3-BENZOXAZOL-2-YL]-2,5-DICHLOROBENZENESULFONAMIDE (experimental): FBP1
{4-[3-(6,7-Diethoxy-Quinazolin-4-Ylamino)-Phenyl]-Thiazol-2-Yl}-Methanol (experimental): FBP1
2,5-Anhydroglucitol-1,6-Biphosphate (experimental): FBP2, FBP1
4-(2-amino-1,3-thiazol-4-yl)phenol (experimental): FBP2, FBP1, LTA4H
